Phenotype: abnormal synchondrosis
Species: Mus musculus
Database: Mouse Genome Informatics, Mammalian Phenotype annotations of single-gene genotypes
Description: anomalous or persistent cartilaginous fusion of two bones
Identifier: MP:0004053
Parent terms: is a abnormal cartilage development; is a abnormal cartilaginous joint morphology
Child terms with annotated genes: abnormal cranial synchondrosis (5); abnormal costochondral joint morphology (9)

Genes whose perturbation gives this phenotype (5):
- Fgfr2 (fibroblast growth factor receptor 2): Fgfr2<tm3.1Cxd>/Fgfr2<+> PMID:18242159
- Fgfr3 (fibroblast growth factor receptor 3): Fgfr3<tm3.1Cxd>/Fgfr3<+> PMID:10587515
- Ltbp3 (latent transforming growth factor beta binding protein 3): Ltbp3<m1Btlr>/Ltbp3<m1Btlr>
- Pth1r (parathyroid hormone 1 receptor): Pth1r<tm1Hmk>/Pth1r<tm1Hmk> PMID:8662561
- Gas1 (growth arrest specific 1): Gas1<tm1Fan>/Gas1<tm1Fan> PMID:17525797

Further genes annotated to more specific terms (12):
Arl6, Cav1, Csgalnact1, Dmp1, Evc, Gulo, hcp, Pfas, Phex, Rgn, Sik3, smc
